Organism: Homo sapiens
Source: DSigDB
Evidence: PubChem bioassay activity

Targets (9):
- AHR (aryl hydrocarbon receptor): Potency 10.5909 uM; AhR Potency (uM) 20.3361 uM
- AR (androgen receptor): Ratio Potency (uM) 23.9145 uM
- CYP1A2 (cytochrome P450 family 1 subfamily A member 2)
- CYP3A4 (cytochrome P450 family 3 subfamily A member 4): Potency 31.6228 uM
- ESR1 (estrogen receptor 1): Potency 5.9557 uM
- HTR1A (5-hydroxytryptamine receptor 1A)
- NPC1 (NPC intracellular cholesterol transporter 1): Potency 10.3225 uM
- NR3C1 (nuclear receptor subfamily 3 group C member 1)
- RAB9A (RAB9A, member RAS oncogene family): Potency 10.3225 uM

Compound: riluzole
